Organism: Homo sapiens
Source: ChEA3 tissue library, circulatory
Content: genes co-expressed with the factor in samples of this tissue

Co-expressed genes (300):
KMT2B, POM121C, PITPNM2, POM121, SRRM2, PPRC1, KMT2D, NCOR2, MGRN1, CAPN15, FBRS, ZNF592, CHERP, RAI1, PRRC2A, FLNC, DENND4B, SETD1A, ARHGAP23, MTSS2, SETD1B, RUBCN, FAM193A, GTPBP1, SF1,
KLHL29, LRCH4, PRR12, BICRA, ATN1, SCAF4, GAK, CRAMP1, RERE, MIDN, FBRSL1, ZNF316, RIPOR1, MAML1, PRMT2IP, MED15, SRCAP, PTPN23, NUTM2A, SOX8, RAVER1, TBC1D10B, BAG3, ZYX, ZC3H3,
ENG, BAZ2A, CSNK1D, EP400, SCAF1, ATXN2L, PNPLA2, RARA, PML, MLXIP, AC141586.5, SMG7, ARID1A, UBE2QL1, EPN2, ZC3H18, ANKRD11, WIZ, CREBBP, SYMPK, CRTC2, MAP1S, NAA60, MARK2, PXN,
MAU2, PRCC, PPP6R1, CNOT3, GABRR2, ATG2A, BAHCC1, NCOA6, MIER2, EPS15L1, BRPF3, ZNF385A, SKI, HIPK2, PEAR1, RELA, USP36, STRN4, MPRIP, INF2, DLGAP4, MBD6, FHIP2B, SEC16A, RIN3,
ZNF865, DNAJA4, PDLIM1P4, BAHD1, NUTM2D, SAP130, CEP170B, MEF2D, ZNF598, MAPKAPK2, RAPGEFL1, SURF6, CLASRP, REXO1, AC255361.1, TET3, SPEN, KDM2A, PHF12, TICAM1, MAP2K7, HIRA, SIN3B, TBKBP1, PRRC2B,
SAFB2, SAMD4B, CIC, ZMIZ1, HDAC7, HMGA1, PTBP1, AGAP6, CASKIN2, NPIPB11, SLC25A22, KCNJ4, ZNF512B, XIRP1, ATP13A1, XIRP2, BCOR, DPP9, ARHGAP17, ZFPM1, CLEC16A, ZNF628, UPF1, CPSF7, CLDN15,
ZCCHC14, NLGN3, HGFAC, AKAP17A, GRINA, ZNF142, ARHGEF1, SAMD4A, CDC42EP1, CAMTA2, SP2, ELL, CCDC97, CLN6, FOSL1, BCORL1, PPTC7, KHSRP, MYPN, ZMIZ2, MARK4, ATP11A, NUTM2E, ITPRIP, MYD88,
GPATCH8, EPN1, PCGF2, GATA2, SLC25A28, PYY2, GSK3A, AP3D1, ZNF319, PHF8, DUSP8, IL4I1, PPARD, RHOBTB2, AHDC1, RPTOR, TGFB1, SLC12A7, RP11-384K6.6, ZNF213, RP11-287J9.1, NAV2, KCTD13, DGKD, ZDHHC8,
MAMLD1, TNRC18, LLNLR-304A6.2, PPP1R13B, COL27A1, RP11-1007J8.1, PRKD2, NDOR1, SRP68, STX1A, ZFAND3, CEACAM19, AOC2, CBARP, FHL3, GIT1, LTBP3, DMPK, TTLL11, ADGRG1, RPL9P16, BCAN, BBS5, UNK, MAPK8IP3,
SIMC1, SNAPC4, PPP1R10, NPHP4, SYT7, AP5B1, SPPL2B, FOXP4, GPN2, PUS1, C19orf47, MED25, KLHL41, RANBP10, NUTM2B, SHFL, SMTN, NAPA, CACNA2D4, SH3GL1, CC2D1A, PDPK2P, CRTC3, POLM, VPS37B,
CARM1, KLHL25, GPR75, INPP5E, MYO9B, DNM2, SMARCA4, MNT, TERF2, SLC28A1, NHLH1, RNF44, SLC9A1, EPHA2, TECTA, SLC38A12, DCP1B, PPP1R12C, ATP6V0C, BCL7A, ASAP1, ACR, VPS37C, PRKACA, SLC22A20P,
NXF1, EP300, AC005077.14, PI4KAP2, USP42, KLF16, MLLT6, CYP21A1P, GPR4, ZDHHC11, FRS3, SHISA5, EIF4G1, PRR14, DDX51, CAVIN4, MRTFA, BTF3L4P4, SCAMP4, PRKXP1, YJEFN3, KDM4B, PLCH2, BRD2, GTF2IRD1

Transcription factor: DOT1L (DOT1 like histone lysine methyltransferase)
